Organism: Mus musculus
Source: Gene Ontology annotations
Aspect: cellular component
Evidence codes: IDA direct assay; IEA electronic annotation; IGI genetic interaction; IMP mutant phenotype; ISO sequence orthology; ISS sequence or structural similarity

Genes annotated directly (6):
- Rasef (RAS and EF hand domain containing): located in, IDA PMID:38901651; IEA; ISO
- Rufy3 (RUN and FYVE domain containing 3): located in, ISS; ISO
- Tlr9 (toll-like receptor 9): located in, IGI with Unc93b1 PMID:18820679; IMP PMID:18931679; IDA PMID:25917084
- Slc48a1 (solute carrier family 48 (heme transporter), member 1): located in, IDA (part of macrophage) PMID:23395172
- Mpeg1 (macrophage expressed gene 1): is active in, IDA PMID:35471730
- Tpcn1 (two pore channel 1): located in, IDA PMID:24776928; IEA; ISO

Genes annotated directly: located in, ISS; IEA; ISO (4):
Prkcd, Rap2a, Rufy4, Smpd1

Further genes annotated to more specific terms (9):
- Tasl (TLR adaptor interacting with endolysosomal SLC15A4)
- Atg16l1 (autophagy related 16 like 1)
- Rnf167 (ring finger protein 167)
- Clec16a (C-type lectin domain family 16, member A)
- Slc15a4 (solute carrier family 15, member 4)
- Psap (prosaposin)
- Sting1 (stimulator of interferon response cGAMP interactor 1)
- Tpcn2 (two pore segment channel 2)
- Abcb6 (ATP-binding cassette, sub-family B member 6)

GO term: endolysosome
An transient hybrid organelle formed by fusion of a late endosome with a lysosome, and in which active degradation takes place.
Identifier: GO:0036019
Parent terms: is a lysosome; is a endosome
Child terms with annotated genes: endolysosome membrane (8); endolysosomal intralumenal vesicle (1)
